# G-protein beta/gamma-subunit complex binding

Organism: Dictyostelium discoideum
Source: Gene Ontology annotations
Aspect: molecular function
Evidence codes: IDA direct assay; IEA electronic annotation

Binding to a complex of G-protein beta/gamma subunits.

Genes annotated directly (1):
- DDB_G0271086 (hypothetical protein): enables, IDA PMID:27044073

Genes annotated directly: enables, IEA (14):
- gpaD (G-protein subunit alpha 4)
- gpaB (G-protein subunit alpha 2)
- gpaK (G-protein subunit alpha 11)
- gpaL (G-protein subunit alpha 12)
- gpaI (G-protein subunit alpha 9)
- gpaJ (G-protein subunit alpha 10)
- gpaC (G-protein subunit alpha 3)
- gpaH (G-protein subunit alpha 8)
- gpaG (G-protein subunit alpha 7)
- gpaA (G-protein subunit alpha 1)
- spnA (protein serine/threonine phosphatase)
- gpaF (G-protein subunit alpha 6)
- gbqA (G-protein alpha subunit family protein)
- gpaE (G-protein subunit alpha 5)

Identifier: GO:0031683
Parent terms: is a protein-containing complex binding
